# negative regulation of glucokinase activity

Organism: Xenopus laevis
Source: Gene Ontology annotations
Aspect: biological process
Evidence codes: ISS sequence or structural similarity

Any process that stops, prevents, or reduces the frequency, rate or extent of glucokinase activity, the catalysis of the transfer of a phosphate group, usually from ATP, to a glucose molecule.

Genes annotated directly (1):
- gckr.L (glucokinase regulator L homeolog): acts upstream of or within, ISS

Identifier: GO:0033132
Synonyms: down regulation of glucokinase activity; down-regulation of glucokinase activity; downregulation of glucokinase activity
Parent terms: is a negative regulation of kinase activity
